Organism: Mus musculus
Source: PanglaoDB
Organ: Eye
Germ layer: Ectoderm

Canonical markers (44):
Col3a1, Col11a1, Gstt1, Anxa4, Col2a1, Dbi, Zbed4, Col1a1, Crb1, Gpr37, Col4a2, Slc38a5, Sftpa1, Hes1, Abca8a, Col9a1, Ca14, Col6a1, Kit, Slc1a3, Glul, Sox2, Atg4b, Gstm5, Kcnj2,
Kcnj10, Tlr2, Dkk3, Slc38a3, Clu, Rlbp1, Aqp4, Rdh10, Apoe, Vsx2, Gnai2, S100a16, Il33, Prdx6, Slc6a1, Col5a1, Itm2b, Cd44, Spc25

Other markers (9):
- Slitrk2 (SLIT and NTRK-like family, member 2)
- Crym (crystallin, mu)
- Vegfa (vascular endothelial growth factor A)
- Six3os1 (SIX homeobox 3, opposite strand 1)
- Crot (carnitine O-octanoyltransferase)
- Cnr2 (cannabinoid receptor 2)
- Il6 (interleukin 6)
- Dapl1 (death associated protein-like 1)
- Synpr (synaptoporin)

Cell type: Müller cells
